# ZBTB7A (zinc finger and BTB domain containing 7A)

Organism: Homo sapiens
Source: ChEA3 tissue library, heart
Content: genes co-expressed with the factor in samples of this tissue

Co-expressed genes (300):
ITM2B, TOLLIP, KDSR, CHMP3, FAM120A, RNF11, ABHD15, CREBL2, CAMK2N1, LYSMD2, TERF2IP, GLRX, SNX3, MYO1C, TAOK3, REEP5, GNA11, KCMF1, SYVN1, EPAS1, ERP44, HEXB, GLTP, NFIC, RER1,
GINM1, EIF3J, AIDA, REXO2, DDA1, CHMP2B, ZDHHC14, ZCRB1, INPP5K, COMT, UBL3, TMBIM4, NACC2, SLC66A3, ARL8B, CUEDC1, SBDS, SLC8B1, PPP1R11, ZNF706, NUCB2, HSBP1L1, RAB7A, KLHL36, SHROOM1,
SHFL, SYNPO, TAF3, SOD1, MBP, NUMBL, SPRYD3, SUMO3, WSB2, MFF, SYS1, RAB29, IQSEC2, CIB1, MIEN1, SLC48A1, SPRYD7, BCL2L13, FAM3C, COPS8, DNAJC30, FAM174A, TTC1, TAPBP, RWDD1,
TXNDC11, OAF, BTN3A2, SAV1, RHEB, MIMS2, MYPOP, TGOLN2, GGNBP2, PLPBP, COA8, CCNY, NDFIP1, CYB5R3, DSTN, LATS2, ADI1, CD55, PLPP1, DHRSX, RFK, APOBEC3C, TMEM127, TIMM17A, NFS1,
CTSA, VCF1, GRPEL1, BID, ITGB1BP1, MLX, MED10, NFE2L1, PYROXD1, ISY1, SLAIN2, POLR3H, SPATA2, SYF2, SLC38A7, RNF13, C22orf46P, PABIR1, MAPKAP1, RAB1A, NKIRAS1, TIMP3, SNX1, ZDHHC5, VAMP3,
AP3S1, BCL2L2, ARL8A, RELA, VPS4A, LEPROT, C2CD2L, UBE2B, TXNDC15, ZDHHC3, BLOC1S3, SPATS2L, MAP2K5, TSLIG3A, TAPT1, SYPL1, VTI1B, UBAP1, MEAF6, PDE4A, SH3RF3, CHMP4B, MKRN2, PMEPA1, MPHOSPH8,
TPMT, SNX9, SLC49A4, CLPTM1, CCDC28A, LHFPL6, PPP1R3D, LMBRD1, JADE2, METRNL, SLC12A4, MXRA7, ZFYVE28, CTSO, ELF1, RAB5A, SLC35F6, POLR2K, TBC1D17, MTDH, KIFBP, BICD2, CAMKK2, WFS1, CISD3,
TNIP1, DYNLT3, EI24, NIT2, TIMMDC1, ALG12, SFT2D1, SNRNP27, MORN2, UBQLN2, CALHM2, TMEM185B, PPP2CB, C6orf89, PPP1R7, SLC46A3, NDUFC2, RWDD2B, DAZAP2, IGIP, RAB12, TMEM109, AP3S2, ERCC5, POMP,
ANAPC13, ATP6V1D, DHX58, NDUFAF2, ZDHHC24, GBP2, ANKH, EBAG9, BTN3A3, BAG2, EFHD1, VAMP2, ATP6V1E1, IFNAR1, TMEM230, NR1H2, MOCS2, DNAJC25, AK3, CENPB, PARP3, OGFOD1, TMCO1, ALAD, PIP5K1C,
CYTH3, CWC25, TBPL1, THAP1, HCCS, NR2F2, CD63, MPV17, NMI, TPD52L1, C1GALT1C1, RPS6KA2, BBS5, CCDC184, NATD1, SKP1, EPHX1, CNIH1, TAF13, TMBIM1, BRI3, LRPAP1, SPACA9, GID4, BCL7B,
MAPK3, MEF2D, OSTF1, PTGIR, EIF5B, SOX9, TMEM242, MDFIC, VAPA, TMEM43, POLR2L, TMED10, JDP2, LGALS3BP, MMGT1, ALKBH1, OGFOD3, GPANK1, POU6F1, AIFM2, DORIP1, CTSD, PEBP1, CCNDBP1, GOLGA2,
ANXA11, ATP6V1E2, MRPL18, TBC1D25, KRTCAP2, FBXL8, UBE2G2, DIMT1, LINC02693, RP9, TECPR1, SNAP29, ZMPSTE24, SRPRA, DYNLRB1, COPS7A, MLXIP, VSIR, SPART, PEX11B, CDK11B, CEBPZOS, MRPS11, RAB4A, ZRSR2
